Organism: Homo sapiens
Source: Harmonizome dataset Biocarta Pathways
Set type: pathway
Association: protein-pathway associations from curated pathways
Measurement: association by literature curation

Genes (27):
- CSNK2A1 (casein kinase 2 alpha 1)
- CREBBP (CREB binding lysine acetyltransferase)
- CTNNB1 (catenin beta 1)
- WIF1 (Wnt inhibitory factor 1)
- NKD1 (NKD inhibitor of Wnt signaling pathway 1)
- NKD2 (NKD inhibitor of Wnt signaling pathway 2)
- KREMEN2 (kringle containing transmembrane protein 2)
- PROC (protein C, inactivator of coagulation factors Va and VIIIa)
- WNT1 (Wnt family member 1)
- MED1 (mediator complex subunit 1)
- DVL1 (dishevelled segment polarity protein 1)
- LRP6 (LDL receptor related protein 6)
- HDAC1 (histone deacetylase 1)
- CCND2 (cyclin D2)
- FRAT1 (FRAT regulator of Wnt signaling pathway 1)
- DKK1 (dickkopf Wnt signaling pathway inhibitor 1)
- LDB1 (LIM domain binding 1)
- KAT5 (lysine acetyltransferase 5)
- PPP2R5D (protein phosphatase 2 regulatory subunit B'delta)
- DKK2 (dickkopf Wnt signaling pathway inhibitor 2)
- LEF1 (lymphoid enhancer binding factor 1)
- GSK3B (glycogen synthase kinase 3 beta)
- EP300 (EP300 lysine acetyltransferase)
- PITX2 (paired like homeodomain 2)
- AXIN1 (axin 1)
- TRRAP (transformation/transcription domain associated protein)
- FZD1 (frizzled class receptor 1)

Set: multi-step regulation of transcription by pitx2
Link: http://cgap.nci.nih.gov/Pathways/BioCarta/h_pitx2Pathway
